# lymph node subcortical sinus

Organism: Mus musculus
Source: Alliance of Genome Resources curated wild-type expression
Aspect: anatomical structure

Genes expressed here (1):
- Rtn1 (reticulon 1): (TS28, immunohistochemistry) PMID:33542915

Identifier: EMAPA:37662
Parent terms: part of lymph node
